microRNA set: KCNJ6
Species: Homo sapiens
Database: miEAA, miRTarBase mature

microRNAs (87):
hsa-miR-378e hsa-miR-511-3p hsa-miR-584-5p hsa-miR-4287 hsa-miR-4725-5p hsa-miR-1307-3p hsa-miR-5196-3p hsa-miR-3667-3p hsa-miR-210-3p hsa-miR-4691-5p hsa-miR-548c-3p hsa-miR-378i hsa-miR-422a hsa-miR-888-3p hsa-miR-3680-3p hsa-miR-148b-3p hsa-miR-3157-5p hsa-miR-6749-3p hsa-miR-557 hsa-miR-6756-3p hsa-miR-151a-3p hsa-miR-378b hsa-miR-3675-3p hsa-miR-4638-5p hsa-miR-4279
hsa-miR-1273h-3p hsa-miR-297 hsa-miR-3148 hsa-miR-3678-3p hsa-miR-574-5p hsa-miR-502-3p hsa-miR-8076 hsa-miR-4753-3p hsa-miR-6792-3p hsa-miR-651-3p hsa-miR-128-3p hsa-miR-378h hsa-miR-7702 hsa-miR-129-5p hsa-miR-122-3p hsa-miR-5088-3p hsa-miR-4469 hsa-miR-3690 hsa-miR-1976 hsa-miR-6719-3p hsa-miR-218-2-3p hsa-miR-378d hsa-miR-378c hsa-miR-7110-3p hsa-miR-1470
hsa-miR-7850-5p hsa-miR-6817-3p hsa-miR-5580-3p hsa-miR-5004-3p hsa-miR-8088 hsa-miR-378f hsa-miR-378a-3p hsa-miR-1277-5p hsa-miR-6516-5p hsa-miR-6867-5p hsa-miR-216b-5p hsa-miR-4685-3p hsa-miR-6868-3p hsa-miR-567 hsa-miR-6873-3p hsa-miR-885-3p hsa-miR-5011-5p hsa-miR-645 hsa-miR-6741-3p hsa-miR-130b-5p hsa-miR-6503-3p hsa-miR-1304-3p hsa-miR-3910 hsa-miR-4284 hsa-miR-501-3p
hsa-miR-190a-3p hsa-miR-3116 hsa-miR-450b-5p hsa-miR-6734-3p hsa-miR-4667-3p hsa-miR-2276-3p hsa-miR-758-5p hsa-miR-6890-3p hsa-miR-493-5p hsa-miR-507 hsa-miR-1247-3p hsa-miR-4698
